Organism: Homo sapiens
Source: Human Phenotype Ontology gene annotations

Genes with this phenotype in their diseases (10):
- ALG5 (ALG5 dolichyl-phosphate beta-glucosyltransferase): polycystic kidney disease 7 (OMIM:620056, 1/1)
- APOA4 (apolipoprotein A4): autosomal dominant tubulointerstitial kidney disease 6 (OMIM:621106, 4/8)
- DCDC2 (doublecortin domain containing 2): nephronophthisis 19 (OMIM:616217, 1/2)
- FAN1 (FANCD2 and FANCI associated nuclease 1): karyomegalic interstitial nephritis (OMIM:614817, 1/1)
- OAS2 (2'-5'-oligoadenylate synthetase 2): autoimmune interstitial lung, joint, and kidney disease (OMIM:621409, 1/1)
- PSKH1 (protein serine kinase H1): cholestasis, progressive familial intrahepatic, 13 (OMIM:620962, 1/1)
- RPGRIP1L (RPGRIP1 like): COACH Syndrome 3 (OMIM:619113, 2/2)
- TULP3 (TUB like protein 3): hepatorenocardiac degenerative fibrosis (OMIM:619902, 1/1)
- UMOD (uromodulin): familial juvenile hyperuricemic nephropathy type 1 (OMIM:162000, 21/24)
- WDR19 (WD repeat domain 19): nephronophthisis 13 (OMIM:614377, 2/4)

Phenotype: Renal interstitial fibrosis
The accumulation of collagen and related extracellular matrix (ECM) molecules in the interstitium of the kidney. The interstitium is expanded by the presence of collagen that stain blue on trichrome. Tubules are not back to back, but rather separated by fibrosis and can be atrophic.
Identifier: HP:0032948
Parent terms: is a Abnormal renal interstitial morphology
